borate transmembrane transport
Sus scrofa, Gene Ontology annotations

The process in which borate is transported across a membrane. Borate is the anion (BO3)3-; boron is a group 13 element, with properties which are borderline between metals and non-metals.

Identifier: GO:0035445
Synonyms: borate membrane transport
Parent terms: is a borate transport; is a transmembrane transport
Aspect: biological process
Evidence codes: IEA electronic annotation

Genes annotated directly (1):
- SLC4A11 (solute carrier family 4 member 11): involved in, IEA
